Organism: Mus musculus
Source: Rat Genome Database disease ontology annotations
Evidence codes: IAGP association of genotype and phenotype; ISO sequence orthology

Genes annotated directly (10):
- Trrap (transformation/transcription domain-associated protein): ISO from ClinVar
- Atp6v1b1 (ATPase, H+ transporting, lysosomal V1 subunit B1): ISO from ClinVar PMID:18368028 | susceptibility, ISO PMID:9916796
- Atp6v0a4 (ATPase, H+ transporting, lysosomal V0 subunit A4): IAGP from MouseDO | susceptibility, ISO PMID:10973252
- Ctsb (cathepsin B): ISO PMID:7873730
- Slc4a1 (solute carrier family 4 (anion exchanger), member 1): IAGP from MouseDO; ISO PMID:10600930; ISO from ClinVar PMID:11149111; 3 more
- Slc4a4 (solute carrier family 4 (anion exchanger), member 4): IAGP from MouseDO; ISO from CTD PMID:18614622 | susceptibility, ISO PMID:10545938
- Cyp11b2 (cytochrome P450, family 11, subfamily b, polypeptide 2): ISO PMID:16495212
- Mefv (Mediterranean fever): ISO from ClinVar PMID:10090880
- Slc34a1 (solute carrier family 34 (sodium phosphate), member 1): ISO from ClinVar PMID:25741868
- Ctns (cystinosis, nephropathic): ISO from ClinVar PMID:12204010

Further genes annotated to more specific terms (9):
Slc44a4 Fbn1 Ca2 Atp6v1c2 Foxi1 Slc4a2 Wdr72 Clcn5 Kcnj10

Disease: renal tubular acidosis
A renal tubular transport disease characterized by the accumulation of metabolically produced acids with elevated plasma chloride, hyperchloremic metabolic acidosis.
Identifier: DOID:14219
Parent terms: is a renal tubular transport disease; is a Acidoses
Child terms with annotated genes: proximal renal tubular acidosis (4); autosomal recessive osteopetrosis 3 (1); Distal Renal Tubular Acidosis (9)
